Relations of Homo sapiens IFNL2 in curated interaction databases, through Pathway Commons

IFNL2 interacts with ATG10 (BioGRID) [PMID 28900156]; IFNL1 (IntAct/BioGRID) [PMID 28514442, 33961781]; IFNLR1 (HPRD) [PMID 12469119]; IL10RB (HPRD) [PMID 12469119].
IFNL2 is in a complex with IFNLR1 (IntAct) [PMID 14681455, 30936491]; IL10RB (IntAct) [PMID 14681455, 30936491]; JAK1 (IntAct) [PMID 14681455, 30936491]; TYK2 (IntAct) [PMID 14681455, 30936491].